# nuclear envelope disassembly

Organism: Homo sapiens
Source: miEAA, miRPathDB GO Biological process mature

microRNAs (3):
hsa-miR-205-5p, hsa-miR-488-5p, hsa-miR-92a-3p
